# PD230996

Organism: Homo sapiens
Source: Probes & Drugs

Targets (6):
- FFP: biochemical pActivity 4.05
- GAA (alpha glucosidase): biochemical pActivity 4.55
- KDM4E (lysine demethylase 4E): biochemical pActivity 4.4
- MAPT (microtubule associated protein tau): biochemical pActivity 5.3
- PKM (pyruvate kinase M1/2): biochemical pActivity 4.55
- TGR: biochemical pActivity 4.7
